Organism: Danio rerio
Source: Alliance of Genome Resources disease annotations
Evidence codes: IEA electronic annotation

Associated genes (2):
- cntnap2a (contactin associated protein 2a): implicated via orthology, IEA based on CNTNAP2 (Hsa)
- cntnap2b (contactin associated protein 2b): implicated via orthology, IEA based on CNTNAP2 (Hsa)

Disease: social phobia
A phobic disorder that involves social anxiety occurring only in specific public or social situations, interactions with others or being evaluated or scrutinized by other people.
Identifier: DOID:11257
Synonyms: social anxiety disorder; social anxiety disorders; social evaluation fear; social evaluation phobia; social phobias; sociophobia
Parent terms: is a phobic disorder
